Ragulator complex
Aspergillus nidulans FGSC A4, Gene Ontology annotations

A vacuolar membrane-anchored guanine nucleotide exchange factor (GEF) complex for the Rag GTPases (Gtr1-Gtr2 GTPase complex GO:1990131) in TORC1 signaling pathway. In human, Ragulator is comprised of the membrane anchor subunit LAMTOR1 (Meh1p in S. cerevisiae, Lam1 in S. pombe), a GEF subunit LAMTOR2 ( Slm4 in S. cerevisiae , Lam2 in S. pombe ) , LAMTOR3 (no S. cerevisiae ortholog identified, Lam3 in S. pombe) , LAMTOR4 (no S. cerevisiae ortholog identified, Lam4 in S. pombe), and LAMTOR5 (no S. cerevisiae or S. pombe ortholog identified).

Identifier: GO:0071986
Synonyms: MAPKSP1/ROBLD3/C11orf59 complex; Rag GEF
Parent terms: is a guanyl-nucleotide exchange factor complex; is a membrane protein complex; part of vacuolar membrane
Aspect: cellular component
Evidence codes: IBA biological aspect of ancestor; IEA electronic annotation

Genes annotated directly (1):
- ANIA_01762 (LAMTOR1/MEH1 family protein): part of, IBA; IEA
